Organism: Homo sapiens
Source: Enrichr library BioPlex 2017
Set type: proteins that physically interact with the named protein or belong to its complex
Resource: http://bioplex.hms.harvard.edu/

Genes (12):
TMX4, LEMD3, HIP1R, SLC16A2, SLX9, FLVCR1, SLC6A15, TOR1A, STEAP3, PTRH2, SLC4A7, PTS

Set: C13orf16
